# BE2-M17

Organism: Homo sapiens
Source: Harmonizome dataset Sanger Dependency Map Cancer Cell Line Proteomics
Set type: cell line
Association: gene-cell line associations by differential expression of genes across cell lines
Measurement: protein expression by mass spectrometry

cell line derived from Neuroblastoma Tumour (Cell Model Passports, SIDM01229)

Higher abundance (100):
- AASDHPPT (aminoadipate-semialdehyde dehydrogenase-phosphopantetheinyl transferase)
- ABI2 (abl interactor 2)
- ADO (2-aminoethanethiol dioxygenase)
- ATP6V1A (ATPase H+ transporting V1 subunit A)
- ATP6V1D (ATPase H+ transporting V1 subunit D)
- ATP6V1H (ATPase H+ transporting V1 subunit H)
- CACNA2D1 (calcium voltage-gated channel auxiliary subunit alpha2delta 1)
- CAMK4 (calcium/calmodulin dependent protein kinase IV)
- CD300E (CD300e molecule)
- CDK1 (cyclin dependent kinase 1)
- CDK6 (cyclin dependent kinase 6)
- CEP170 (centrosomal protein 170)
- CEP44 (centrosomal protein 44)
- CFDP1 (chromatin remodeling protein CFDP1)
- CKB (creatine kinase B)
- CKS1B (CDC28 protein kinase regulatory subunit 1B)
- CNRIP1 (cannabinoid receptor interacting protein 1)
- CNTN1 (contactin 1)
- COPS7B (COP9 signalosome subunit 7B)
- DNM1L (dynamin 1L)
- DOCK7 (dedicator of cytokinesis 7)
- EEF1E1 (eukaryotic translation elongation factor 1 epsilon 1)
- EML4 (EMAP like 4)
- ENTPD8 (ectonucleoside triphosphate diphosphohydrolase 8)
- FLAD1 (flavin adenine dinucleotide synthetase 1)
- FTO (FTO alpha-ketoglutarate dependent dioxygenase)
- GAL (galanin and GMAP prepropeptide)
- GNAO1 (G protein subunit alpha o1)
- GPSM1 (G protein signaling modulator 1)
- GPSM2 (G protein signaling modulator 2)
- GTF2A1 (general transcription factor IIA subunit 1)
- GTPBP1 (GTP binding protein 1)
- HMBOX1 (homeobox containing 1)
- HSPBP1 (HSPA (Hsp70) binding protein 1)
- IFT88 (intraflagellar transport 88)
- INA (internexin neuronal intermediate filament protein alpha)
- IPO9 (importin 9)
- IRAK2 (interleukin 1 receptor associated kinase 2)
- IRGQ (immunity related GTPase Q)
- ISOC1 (isochorismatase domain containing 1)
- IWS1 (interacts with SUPT6H, CTD assembly factor 1)
- KCTD12 (potassium channel tetramerization domain containing 12)
- KIF21A (kinesin family member 21A)
- KNTC1 (kinetochore associated 1)
- L1RE1
- LANCL1 (LanC like glutathione S-transferase 1)
- LIG3 (DNA ligase 3)
- LUC7L (LUC7 like)
- LYSMD1 (LysM domain containing 1)
- MACROD1 (mono-ADP ribosylhydrolase 1)
- MAFA (MAF bZIP transcription factor A)
- MCM3AP (minichromosome maintenance complex component 3 associated protein)
- MCMBP (minichromosome maintenance complex binding protein)
- MED11 (mediator complex subunit 11)
- METTL1 (methyltransferase 1, tRNA methylguanosine)
- MPST (mercaptopyruvate sulfurtransferase)
- MRPS6 (mitochondrial ribosomal protein S6)
- MTA1 (metastasis associated 1)
- MTHFD1 (methylenetetrahydrofolate dehydrogenase, cyclohydrolase and formyltetrahydrofolate synthetase 1)
- NAA20 (N-alpha-acetyltransferase 20, NatB catalytic subunit)
- NCKAP1 (NCK associated protein 1)
- NECAB2 (N-terminal EF-hand calcium binding protein 2)
- NEFM (neurofilament medium chain)
- NHSL2 (NHS like 2)
- NIF3L1 (NGG1 interacting factor 3 like 1)
- NLN (neurolysin)
- NTPCR (nucleoside-triphosphatase, cancer-related)
- PAFAH1B3 (platelet activating factor acetylhydrolase 1b catalytic subunit 3)
- PDXP (pyridoxal phosphatase)
- PFKM (phosphofructokinase, muscle)
- PHYHIPL (phytanoyl-CoA 2-hydroxylase interacting protein like)
- PITPNA (phosphatidylinositol transfer protein alpha)
- PITPNB (phosphatidylinositol transfer protein beta)
- PPAT (phosphoribosyl pyrophosphate amidotransferase)
- PPP1R12BP1 (protein phosphatase 1 regulatory subunit 12B pseudogene 1)
- PPP2R5C (protein phosphatase 2 regulatory subunit B'gamma)
- PRCC (proline rich mitotic checkpoint control factor)
- QDPR (quinoid dihydropteridine reductase)
- RABL6 (RAB, member RAS oncogene family like 6)
- RAP1GDS1 (Rap1 GTPase-GDP dissociation stimulator 1)
- RBP1 (retinol binding protein 1)
- RNF5 (ring finger protein 5)
- STXBP1 (syntaxin binding protein 1)
- TBC1D4 (TBC1 domain family member 4)
- TBCE (tubulin folding cofactor E)
- TGFBR2 (transforming growth factor beta receptor 2)
- TMEM33 (transmembrane protein 33)
- TMOD2 (tropomodulin 2)
- TNPO2 (transportin 2)
- TP53I3 (tumor protein p53 inducible protein 3)
- TRIO (trio Rho guanine nucleotide exchange factor)
- TSN (translin)
- TTL (tubulin tyrosine ligase)
- TUBB2B (tubulin beta 2B class IIb)
- UBA52 (ubiquitin A-52 residue ribosomal protein fusion product 1)
- UBE2R2 (ubiquitin conjugating enzyme E2 R2)
- UBE2T (ubiquitin conjugating enzyme E2 T)
- UCP1 (uncoupling protein 1)
- ZCCHC3 (zinc finger CCHC-type containing 3)
- ZNF148 (zinc finger protein 148)

Lower abundance (99):
ACAA1, ACAD10, ACBD7, ADAM10, ARL15, ARMCX1, ARPC1B, ATP6AP2, ATP6V0A2, BIRC5, CABP7, CACTIN, CASP4, CD81, CDH2, CHMP2B, CMC2, COX19, CTNNA1, CTSC, DHRS1, DLD, EEF2K, ERLEC1, ESYT2,
FAHD2A, FAM114A1, GATA4, GLT8D1, GNAI2, GOLGA1, GPR82, GSTK1, HEBP1, HSDL2, KDM4A, LDHA, LGALS3, LMAN1, LOC105373020, LRP8, MBD2, MTFR1L, MYO1C, MYOF, NCOR1, NDUFAF5, NUP98, OVCA2, P4HA1,
PCYOX1, PDIA4, PEX14, PIP5K1C, PNO1, POLR3K, PREX1, PRKAB1, PRKACA, PTPMT1, RABEP2, RAI14, RBM5, RCN1, RRBP1, SDF2, SEC24B, SEC61B, SH3BGRL2, SKI, SLC1A4, SLC4A2, SNAP23, SPG21, SPTY2D1,
SQSTM1, SSBP1, STARD10, SUMF2, SYVN1, TAPBP, TEX264, TIMM17B, TMEM184C, TOR1B, TPP1, TPPP3, TRIM27, TUFM, UBP1, USE1, WDR11, ZC3HAV1, ZDHHC20, ZEB2, ZFYVE16, ZGPAT, ZNF532, ZNF671

Link: https://cellmodelpassports.sanger.ac.uk/passports/SIDM01229
